Incontinentia Pigmenti Achromians
Homo sapiens, DisGeNET, all sources

UMLS: C0022283
Class: Congenital Abnormality

Score 0.3 or more (5):
- KRT14 (keratin 14)
- MITF (melanocyte inducing transcription factor)
- MPV17 (mitochondrial inner membrane protein MPV17)
- MASP1 (MBL associated serine protease 1)
- COLEC11 (collectin subfamily member 11)

Score 0.1 to 0.3 (1):
- ASIP (agouti signaling protein)

Score below 0.1, mostly text-mined (61):
IL6, IL10, CXCL8, CRP, CCL2, CCR2, ACACA, AR, CD38, CEL, CHIT1, COL5A1, CRK, MAPK14, CYP51A1, ESRRB, FLNC, MTOR, IFNG, IL1A, IL1B, IL1R1, IL1RN, IL4, LTA,
MPG, NME1, MAPK1, PTX3, RPS6, SFTPD, STAT3, TLR2, TNF, TNFRSF1A, TNFRSF1B, AIMP2, BAP1, EOMES, GRAP2, BMS1, AKT3, AHSA1, SLC27A5, ADAMTS13, WDHD1, PADI4, SMUG1, RNF19A, POLDIP2,
CHIA, TBX21, TRERF1, BMAL2, CLEC7A, PARP9, COPD, BTBD8, MIR145, LINC01672, STIN2-VNTR
